Caspase (CASP)
Therapeutic Target Database, clinical trial target

Class: Peptidase

Drugs by highest clinical status
Phase 2: NCX-1000 (modulator)
Preclinical: Z-VAD-fmk; VX-166
Terminated: ALS-769 (inducer)
Investigative: IDN-1965 (inhibitor); Ac-DEVD-CHO (inhibitor); 2-aminophenoxazine-3-one; Isoquinoline-1,3,4(2H)-trione (inhibitor)
